GO term: acetylglutamate kinase activity
Species: Pseudomonas aeruginosa PAO1
Database: Gene Ontology annotations
Description: Catalysis of the reaction: ATP + N-acetyl-L-glutamate = ADP + N-acetyl-L-glutamate-5-phosphate.
Identifier: GO:0003991
Parent terms: is a kinase activity; is a phosphotransferase activity, carboxyl group as acceptor
Aspect: molecular function
Evidence codes: IBA biological aspect of ancestor; IEA electronic annotation

Genes annotated directly (1):
- argB (acetylglutamate kinase): enables, IEA; IBA
